KYSE410 OESOPHAGUS
Homo sapiens, Enrichr library Cancer Cell Line Encyclopedia

Set type: genes highly expressed in a cancer cell line relative to other lines
Resource: https://portals.broadinstitute.org/ccle/home

Genes (59):
CALML5, NEK8, PRIM2, SKIL, GUCY1A2, BTBD16, ANXA10, LOC100507516, MRPL11, UBE3D, ADAM20, MIR4500HG, ORMDL3, PCDHB7, ERBB2, DIO2, WDR72, RIT2, STARD3, GZMB, PHF12, LOC440434, LUZP2, SCN2A, HLA-F-AS1,
PNPLA5, LOC201651, LHB, MRPL45, FAM222B, CCN6, MBOAT7, ERAL1, LIPI, PSMD3, NRG4, SLC5A12, MAGEA10, FLOT2, GKN1, PGAP3, RCE1, PELI3, PIK3C2G, FSCN3, PCDHB18P, TRAF4, HOXA2, FGF12, IL17F,
SUPT6H, OXGR1, UVRAG-DT, SDF2, COL28A1, MIEN1, LOC100506272, GRB7, PROCA1
